acetate metabolic process
Bos taurus, Gene Ontology annotations

The chemical reactions and pathways involving acetate, the anion of acetic acid.

Identifier: GO:0006083
Synonyms: acetate metabolism
Parent terms: is a monocarboxylic acid metabolic process
Aspect: biological process
Evidence codes: IEA electronic annotation

Genes annotated directly (1):
- ASPA (aspartoacylase): involved in, IEA
